# DNA insertion or deletion binding

Organism: Aspergillus nidulans FGSC A4
Source: Gene Ontology annotations
Aspect: molecular function
Evidence codes: IBA biological aspect of ancestor

Binding to a double-stranded DNA region containing an insertion or a deletion.

Genes annotated directly (1):
- msh3 (mismatch repair protein MSH3): contributes to, IBA

Further genes annotated to more specific terms (2):
- ANIA_00604 (UV-endonuclease UVE-1)
- ANIA_01708 (mismatch repair ATPase MSH6)

Identifier: GO:0032135
Synonyms: insertion binding
Parent terms: is a mismatched DNA binding
Child terms with annotated genes: heteroduplex DNA loop binding (1); single base insertion or deletion binding (1)
